# Left Ventricular Hypertrophy

Organism: Rattus norvegicus
Source: Rat Genome Database disease ontology annotations
Evidence codes: HEP high-throughput expression pattern; IAGP association of genotype and phenotype; IDA direct assay; IEP expression pattern; IMP mutant phenotype; ISO sequence orthology

Enlargement of the LEFT VENTRICLE of the heart. This increase in ventricular mass is attributed to sustained abnormal pressure or volume loads and is a contributor to cardiovascular morbidity and mortality.

Genes annotated directly (160):
- Ckm (creatine kinase, M-type): ISO from CTD PMID:11406506
- Cma1 (chymase 1): ISO from CTD PMID:14620933; ISO PMID:14620933
- Cyp11b1: IEP PMID:19349910
- Agtr1a: susceptibility, ISO PMID:15612584
- Coq7: IEP PMID:17130255
- Gsk3a: ISO PMID:17855351
- Rela: IEP PMID:18543397
- Cacna1g: IEP PMID:14615287
- Plau (plasminogen activator, urokinase): ISO PMID:15631996
- Ren: IEP PMID:22796710; ISO from CTD PMID:18679781
- Pamr1: ISO from CTD PMID:28751527
- Myc: ISO from CTD PMID:21472269
- Adipoq: ISO PMID:22053557
- Slc9a3: treatment, IMP PMID:24622516
- Atp5pf (ATP synthase peripheral stalk subunit F6): IEP PMID:25900768
- Bmp10: IEP PMID:17921333
- Ace2: IEP PMID:18544849
- Ptprf: ISO from CTD PMID:28751527
- Tango2: ISO from ClinVar PMID:25741868
- Thrb: IEP PMID:17389455
- Hsd11b1: susceptibility, ISO PMID:21402901
- Nqo1: treatment, IEP PMID:22990325
- Adrb3: ISO from CTD PMID:17345787
- Crp: ISO PMID:21076530
- Col1a1: ISO from CTD PMID:11181017
- Fgfr2: ISO PMID:16549517
- Rac1: IAGP PMID:12642504
- Kcnk2: IEP PMID:23232841
- Brd4: ISO PMID:23939492
- Slc9a1: IMP PMID:19179646
- Prkcd (protein kinase C, delta): IDA PMID:15532718
- Bdkrb1: IEP PMID:12489796
- Dusp1: treatment, IEP PMID:19347983
- Atp5f1d: treatment, IEP PMID:25738576
- Gata5: ISO from ClinVar PMID:25741868
- Ppp3ca: ISO from CTD PMID:18344631; ISO PMID:9568714
- Mthfr: susceptibility, ISO PMID:25664255
- Nucleolin: IEP PMID:24608397
- Tnnc1: ISO from ClinVar PMID:25351510
- Rock2: IMP PMID:17316608
- Cyp11b3: ISO PMID:9494027
- Ager: ISO PMID:21470837
- Prkca: IDA PMID:12619877
- Bak1: IDA PMID:18993028
- Agt: ISO from CTD PMID:10805403
- Nos3: IEP PMID:9747440
- Mybpc3: ISO from ClinVar PMID:11499719
- Gaa: ISO from ClinVar PMID:11071489; ISO from CTD PMID:11328962
- Fzd2: IEP PMID:8762054
- Ptk2b: IEP PMID:12124218
- Kcnj11: ISO PMID:18802029
- Cbl: ISO from ClinVar PMID:17446348
- Lepr: IMP PMID:18469142
- Pbrm1: IEP PMID:23702776
- Pten: IDA PMID:15929827 | treatment, IEP PMID:22609523
- Hcn4: IEP PMID:19471099
- Crot: HEP PMID:14618266
- Cat: IEP PMID:19298531
- Prkcz: IDA PMID:16900949
- Nox4: IEP PMID:23850346
- Adrb2: susceptibility, ISO PMID:17178264
- Lifr: IEP PMID:15786720
- Rapgef3: ISO PMID:24721545
- Adgrl4: ISO PMID:22606234
- Dmd: ISO from ClinVar PMID:25741868
- Prkag2: ISO from ClinVar PMID:25741868
- Pparg: IMP PMID:18360056
- Ece1: IEP PMID:14627492
- Ppp3r1: ISO PMID:16209992; ISO PMID:16688406; ISO from CTD PMID:18344631
- Ctf1: ISO PMID:15716706
- Egfr: IDA PMID:12624003
- Rps6kb1: ISO from CTD PMID:19289642
- Kcnq2: ISO from ClinVar PMID:25741868
- Nfatc3: ISO PMID:9568714
- Jup: ISO from ClinVar PMID:23861362
- Ckb: ISO from CTD PMID:11406506
- Ppp5c: ISO PMID:20875921
- Pnpla2: ISO from CTD PMID:35218467
- Stk11: ISO from CTD PMID:19289642
- Abcc9: ISO from ClinVar PMID:22608503
- Gdf15: ISO from CTD PMID:19505289
- Nfatc4: ISO PMID:9568714
- Mipep: ISO from ClinVar PMID:25741868
- Prkcb: IDA PMID:16900949
- Mir30a: ISO PMID:23326547
- Grk2: ISO PMID:15097244; ISO PMID:9618528 | severity, ISO PMID:28759639 | treatment, IMP PMID:26224342
- Rit1: ISO from ClinVar PMID:24033266
- Ahr: ISO from CTD PMID:14644620
- Pde2a: IEP PMID:12834273
- Adam17: IEP PMID:23850346
- Ctnnb1: ISO from CTD PMID:29394407
- Ccn2: IDA PMID:19707545
- Edn1: IEP PMID:10543394; ISO from CTD PMID:10601118 | treatment, IDA PMID:10601118
- Bdkrb2: IEP PMID:12489796
- Tnni3: ISO from ClinVar PMID:25741868
- Thra (thyroid hormone receptor alpha): IEP PMID:17389455
- Ptn: IEP PMID:21224495
- Mypn: ISO from ClinVar PMID:25741868
- Crhr2: IEP PMID:11087261
- Pde3a: IEP PMID:12834273
- Fn1: ISO from CTD PMID:11181017
- Pde1a: IEP PMID:12834273
- Acta1 (actin, alpha 1, skeletal muscle): ISO from CTD PMID:10601118
- Ucn: IEP PMID:11087261
- Rasa1: ISO PMID:24157234
- Nr3c2: treatment, IMP PMID:22304485
- Enpp1 (ectonucleotide pyrophosphatase/phosphodiesterase 1): ISO PMID:21602183
- Rhoa: IMP PMID:17316608
- Shc1: ISO PMID:15998704
- Esr2: ISO PMID:16280269
- Hrh2: ISO from CTD PMID:30310171
- Nppa: IEP PMID:16272201; IEP PMID:24013683; ISO from CTD PMID:10755198
- Xrcc3 (X-ray repair cross complementing 3): susceptibility, ISO PMID:29626209
- Nebl: ISO from ClinVar PMID:25741868
- Hcn2: IEP PMID:19471099
- Col3a1: ISO from CTD PMID:11181017
- Ptgs2: IMP PMID:18542928
- Foxo3: IEP PMID:18192848
- Mef2c (myocyte enhancer factor 2C): ISO PMID:20041152
- Vcam1: ISO PMID:12172318
- Mapk1: treatment, IEP PMID:19298531
- Ccnd2: IEP PMID:26300251
- Myh7: IEP PMID:2950137; ISO from ClinVar PMID:15358028
- Ptk2: IEP PMID:12732587
- Mmp2: IDA PMID:23073243
- Pth: ISO PMID:23168286 | treatment, ISO PMID:22647434
- Tnnt2: ISO PMID:16651346; ISO from ClinVar PMID:24111713
- Mtor: IDA PMID:15367823; ISO from CTD PMID:19289642
- Npy: ISO PMID:20543711
- Prkn: ISO PMID:28522833
- Ace: IEP PMID:12131554; ISO from GAD PMID:15118671; ISO from CTD PMID:8349331 | susceptibility, ISO PMID:17625392 | treatment, IMP PMID:10072897; IMP PMID:9344638; ISO PMID:15503682
- Nf1: ISO from ClinVar PMID:10712197
- Ppargc1a: ISO PMID:18802029
- Slc25a4: ISO PMID:16501242
- Ezh2: IEP PMID:23727574
- Pygm (glycogen phosphorylase, muscle associated): HEP PMID:14618266
- Ryr1: susceptibility, ISO PMID:21828061
- Sirt1: IEP PMID:18192848; IEP PMID:19142216
- Cyp11b2: ISO PMID:9494027
- Ppp3cb: ISO PMID:16688406; ISO PMID:9568714
- Mir499a: IMP PMID:26859150
- Cdkn1b: IEP PMID:9321826
- Dync2i1: ISO from ClinVar PMID:25741868
- Npr1: IEP PMID:16272201
- Smarcd3: IEP PMID:23702776
- Mir3582: ISO from CTD PMID:28751527
- Dhcr7: ISO from ClinVar PMID:11241839
- Xdh: treatment, ISO PMID:21719783
- Ldlr: ISO from ClinVar PMID:16250003
- Rock1 (Rho-associated coiled-coil containing protein kinase 1): IMP PMID:17316608
- Myh6 (myosin heavy chain 6): IEP PMID:2950137; ISO from ClinVar PMID:15735645 | treatment, ISO PMID:17592507
- Fga: ISO from ClinVar PMID:25741868
- Agtr2: ISO from CTD PMID:20467270
- Hbegf: ISO from CTD PMID:9709397
- Sirt6: ISO from CTD PMID:35798905
- Smarca4: IEP PMID:23702776; ISO from ClinVar PMID:25741868
- Adrb1: IMP PMID:17143192; ISO PMID:8181801
- Nppb: IEP PMID:16272201; ISO PMID:17118955 | treatment, IDA PMID:24013683
- Tgm2: IMP PMID:12702643
- Ppara: ISO PMID:11864924

Genes annotated directly: ISO from ClinVar (5):
Dsc2, Rmnd1, Jph2, Afg3l2, Ttn

Shown not to apply (2):
- Cyp11b2 : no association, ISO PMID:11275936
- Cyp11b3 : no association, ISO PMID:11275936

Identifier: DOID:9004616
Synonyms: Increased Left Ventricular Wall Thickness; Left Ventricular Hypertrophies
Parent terms: is a Cardiomegaly
